Set: CLL UNMUTATED GT CLL MUTATED
Species: Homo sapiens
Database: SignatureDB (Staudt laboratory)

Genes (25):
- APBB2
- CASP3
- CLEC2B
- CRY1
- DTX1
- FKBP5
- FLNB
- GLO1
- H2AC18
- IFI44L
- IL6ST
- ITGB5
- LPL
- LTK
- MSI2
- MYLK
- PFKP
- RRBP1
- TCL1A
- TGFBR3
- TPST2
- VAMP5
- WSB2
- XBP1
- ZAP70
